# NADPH regeneration

Organism: Saccharomyces cerevisiae S288C
Source: Gene Ontology annotations
Aspect: biological process
Evidence codes: IBA biological aspect of ancestor; IGI genetic interaction; IMP mutant phenotype

A metabolic process that replenishes the cellular or compartmental pool of NADPH by transfer of reducing equivalents from a donor substrate to NADP+, independent of the route or compartment involved.

Genes annotated directly (4):
- ALD4 (aldehyde dehydrogenase (NADP(+)) ALD4): involved in, IGI with POS5 PMID:19158096
- ALD6 (aldehyde dehydrogenase (NADP(+)) ALD6): involved in, IGI with ZWF1 PMID:12584194
- YMR315W (uncharacterized protein): involved in, IGI with ZWF1 PMID:19712762; IBA
- ZWF1 (glucose-6-phosphate dehydrogenase): involved in, IMP PMID:2269430

Further genes annotated to more specific terms (12):
TAL1, SOL4, SOL1, RPE1, SOL2, TKL1, RKI1, GND1, TKL2, GND2, NQM1, SOL3

Identifier: GO:0006740
Synonyms: NADP (reduced) regeneration; NADPH replenishment; reduced NADP regeneration; reduced nicotinamide adenine dinucleotide phosphate regeneration
Parent terms: is a generation of precursor metabolites and energy; is a NADP+ metabolic process
Child terms with annotated genes: pentose-phosphate shunt (13); pentose-phosphate shunt, oxidative branch (7)
